spermatogenic failure 9
Rattus norvegicus, Alliance of Genome Resources disease annotations

A male infertility characterized by round-headed spermatozoa lacking an acrosome and that has material basis in autosomal recessive inheritance in a mutation in the DPY19L2 gene on chromosome 12q14.

Identifier: DOID:0111156
Synonyms: complete globozoospermia; SPGF9; total globozoospermia
Parent terms: is a autosomal recessive disease; is a male infertility due to globozoospermia
Evidence codes: IEA electronic annotation

Associated genes (1):
- Dpy19l2 (dpy-19 like 2): implicated via orthology, IEA based on DPY19L2 (Hsa)
